Disease: autosomal dominant intellectual developmental disorder 61
Species: Xenopus tropicalis
Database: Alliance of Genome Resources disease annotations
Description: An autosomal dominant intellectual developmental disorder characterized by global developmental delay apparent in infancy with mildly impaired intellectual development, expressive speech delay, and behavioral abnormalities, including autism spectrum disorder and attention deficit-hyperactivity disorder (ADHD) that has material basis in heterozygous mutation in the MED13 gene on chromosome 17q23.
Identifier: DOID:0061034
Synonyms: autosomal dominant mental retardation 61; intellectual developmental disorder 61; MRD61
Parent terms: is a autosomal dominant intellectual developmental disorder
Evidence codes: IEA electronic annotation

Associated genes (1):
- med13 (mediator complex subunit 13): implicated via orthology, IEA based on MED13 (Hsa)
